# dopamine neurotransmitter receptor activity

Organism: Homo sapiens
Source: Gene Ontology annotations
Aspect: molecular function
Evidence codes: IDA direct assay; IEA electronic annotation

Combining with the neurotransmitter dopamine to initiate a change in cell activity.

Genes annotated directly (5):
- DRD3 (dopamine receptor D3): enables, IEA
- DRD1 (dopamine receptor D1): enables, IDA PMID:1831904; IDA (has input dopaminium(1+); directly positively regulates coreceptor activity) PMID:33571432; IEA
- DRD5 (dopamine receptor D5): enables, IDA PMID:1826762; IEA
- DRD4 (dopamine receptor D4): enables, IDA PMID:8413587; IEA
- DRD2 (dopamine receptor D2): enables, IDA (has input dopaminium(1+)) PMID:33571431; IEA

Identifier: GO:0004952
Parent terms: is a postsynaptic neurotransmitter receptor activity
Child terms with annotated genes: dopamine neurotransmitter receptor activity, coupled via Gs (2); dopamine neurotransmitter receptor activity, coupled via Gi/Go (3)
